Organism: Homo sapiens
Source: Gene Ontology annotations
Aspect: biological process
Evidence codes: IDA direct assay; IEA electronic annotation

Genes annotated directly (4):
- DAXX (death domain associated protein): involved in, IDA PMID:20504901
- ING4 (inhibitor of growth family member 4): involved in, IDA PMID:16387653; IEA
- ING5 (inhibitor of growth family member 5): involved in, IDA PMID:16387653; IEA
- KAT7 (lysine acetyltransferase 7): involved in, IDA PMID:16387653

GO term: DNA replication-dependent chromatin disassembly
The disruption of nucleosomes during DNA replication to allow the replication machinery to access the DNA.
Identifier: GO:0140889
Parent terms: is a chromatin organization
